Regulator: SIX5 (SIX homeobox 5)
Species: Homo sapiens
Database: RegNetwork

Targets (406):
AAMP, ABCF2, ACTR1A, AHCYL2, AHSA1, AIF1L, AIRIM, AKIRIN2, ANKRD30BL, AP2M1, AP2S1, APBA3, APLF, ARV1, ASIC3, ASXL1, ATG4C, ATP5F1D, ATXN1, AURKAIP1, BANP, BCAS4, BCR, BOD1, BOLA1,
BRCA1, BTRC, BUB1B, BUB3, C11orf58, C19orf44, C19orf53, C1orf159, CALCOCO1, CALR3, CAPN15, CAPS, CARD8, CCDC116, CCDC124, CCDC146, CCDC150, CCDC163, CCDC174, CCDC191, CCDC90B, CCP110, CDC45, CDCA3, CDCA8,
CDK5, CEACAM1, CEP170, CEP290, CFAP95, CFL1, CHCHD4, CHMP4B, CIAO1, CIAO2A, CLEC16A, CLP1, CLPB, CNIH4, CNPY2, COPE, COX7C, CRTC2, CRYZL1, CSF2, CSNK2B, CTDP1, CTU1, CWC22, CYB561D2,
DCAKD, DDX23, DDX49, DESI2, DFFA, DNAJC17, DNM1, DPM3, DSTYK, DYNC1H1, DYNC1I2, DYNC2LI1, EIF2B4, EIF2S2, ELOC, EMSY, ENO3, ENY2, ERP44, ESS2, ETFB, EYA3, FAM168A, FAM185A, FAM53C,
FASTKD1, FBXL19, FBXL19-AS1, FBXL9P, FBXO46, FBXO48, FBXW11, FEM1A, FTO, GALM, GATB, GMPR2, GPKOW, GPR108, GRHL3, GRK4, GSDMA, GSK3A, GSPT1, GTF2H4, GTPBP2, GYS1, H3-3B, HCFC1R1, HIGD2A,
HIKESHI, HIRA, HMBOX1, HMGB1, HSD11B1L, HSPA13, IFRD1, IFRD2, IFT20, IFTAP, ING3, ING4, INO80B, INTS9, INVS, IRAG1, IRF2, IZUMO1, JOSD2, KBTBD6, KBTBD7, KLHL28, KMT2B, KRT13, KRT14,
KRT15, KRT31, LAMTOR2, LARS1, LETM1, LILRB1, LIN37, LINC00235, LINC00663, LOC100379224, LRRC41, LTA4H, LUC7L, LYSMD1, LZTR1, MACC1, MAD2L1BP, MAMSTR, MAU2, MAX, MDH1, MED11, MED15, MED27, MEF2C,
MGRN1, MICOS13, MMACHC, MRPL24, MRPL40, MRPL50, MTRF1, MTRNR2L8, MXI1, NCLN, NDC1, NEDD8, NFKBIB, NFKBIL1, NFXL1, NLE1, NME1, NMT1, NOP14, NOP16, NOP53, NOS3, NOSIP, NPRL2, NR6A1,
NTAN1, NTHL1, NUDCD1, NUDT13, NUP214, NUTF2, ORMDL3, P2RY2, PAFAH2, PANK3, PANK4, PDCD10, PDE4DIP, PDE6D, PEMT, PFDN6, PHB1, PHF12, PHF13, PHF23, PI4KA, PMF1, PNKD, PNPLA6, POLR1G,
PPCDC, PPIL2, PPP1R12B, PPP1R12C, PPP1R13L, PPP6C, PPRC1, PRAME, PRAME-AS, PRCC, PRKCI, PRPF31, PSENEN, PSMD11, PTDSS2, QTRT2, RAB29, RAB30, RAB36, RABAC1, RAD51B, RALBP1, RANBP10, RANGAP1, RASIP1,
ROCK1P1, RPGRIP1L, RPIA, RPL13A, RPL18A, RPL18AP3, RPL23A, RPS6KB2, RSBN1, RSPH1, RSPH14, RUNX3, SBF2, SCAF1, SCIMP, SCNM1, SDCCAG8, SDF2L1, SEC11C, SEL1L, SEMA7A, SERPINB13, SERPINB2, SERPINB3, SERPINB5,
SERPINB7, SETMAR, SIPA1L3, SIRT2, SIRT4, SLC25A19, SLC27A4, SLC35B4, SLC35E2A, SLC4A2, SLX4IP, SMARCAL1, SMPD3, SMUG1, SNAP29, SNAPC3, SNX16, SNX17, SNX27, ST3GAL2, STAT5A, STAU1, STK25, STRADB, SUGP1,
SULT2A1, SWT1, SYMPK, TBC1D17, TBX5, TBX6, TCEANC2, TESK2, TFF1, TFPT, THAP11, THRAP3, TIMM21, TLR1, TLR10, TLR6, TM9SF4, TMEM101, TMEM102, TMEM109, TMEM11, TMEM115, TMEM127, TMEM160, TMEM208,
TMEM245, TMEM43, TMEM59, TMTC3, TNFAIP1, TOGARAM1, TOP3B, TOR1AIP1, TOR1AIP2, TP53AIP1, TPGS1, TRAF7, TRAK2, TRAPPC3, TRMT1L, TSC2, TSNAXIP1, TTC13, TTC33, TXNDC9, U2AF1L4, UBA1, UBAC1, UBR2, UCKL1,
UFD1, UFSP2, UNC45B, UNK, UQCR10, UQCRH, USP48, USP5, VCPIP1, VEZT, VIPAS39, VPS50, VPS51, WBP2, WDPCP, WDR46, WNK1, WRAP53, YDJC, ZC3H11A, ZCCHC7, ZCCHC8, ZFYVE1, ZFYVE28, ZMAT5,
ZNF112, ZNF133, ZNF140, ZNF155, ZNF169, ZNF189, ZNF223, ZNF224, ZNF225, ZNF226, ZNF227, ZNF230, ZNF235, ZNF331, ZNF337, ZNF343, ZNF354A, ZNF354B, ZNF37A, ZNF37BP, ZNF420, ZNF436, ZNF436-AS1, ZNF444, ZNF565,
ZNF569, ZNF605, ZNF689, ZNF74, ZNF749, ZSCAN22
